Nance-Horan syndrome
Homo sapiens, Enrichr library Rare Diseases AutoRIF Gene Lists

Set type: genes associated with a disease
Resource: https://amp.pharm.mssm.edu/geneshot/

Genes (27):
CDKL5, PPEF1, RAI2, DMD, SRA1, TNFSF15, SCML2, NHSL1, DLG1, GRPR, RBBP7, CTPS2, REPS1, SCML1, PTER, BCOR, TJP1, ANG, VANGL2, SCRIB, STS, REPS2, ITGB6, SYAP1, PDHA1,
EPHA2, RS1
